Compound: 2-Naphthoxyacetic acid
Species: Homo sapiens
Database: DSigDB
Evidence: PubChem bioassay activity

Targets (1):
- PTPN7 (protein tyrosine phosphatase non-receptor type 7): IC50_Mean 54.7 uM
